GO term: phosphatase binding
Species: Rattus norvegicus
Database: Gene Ontology annotations
Description: Binding to a phosphatase.
Identifier: GO:0019902
Parent terms: is a enzyme binding
Child terms with annotated genes: protein phosphatase binding (186)
Aspect: molecular function
Evidence codes: IBA biological aspect of ancestor; IDA direct assay; IEA electronic annotation; IPI physical interaction; ISO sequence orthology; ISS sequence or structural similarity

Genes annotated directly (18):
- Adcy8 (adenylate cyclase 8): enables, IPI with UniProtKB:P63330 PMID:16258073; IPI with UniProtKB:P67775 PMID:16258073; IPI with UniProtKB:Q76MZ3 PMID:16258073
- Amph (amphiphysin): enables, IPI with Synj1 PMID:11498538
- Ctsc (cathepsin C): enables, IPI with UniProtKB:P09923 PMID:18307834
- Dtnb (dystrobrevin, beta): enables, IDA PMID:17610895
- Grin1 (glutamate ionotropic receptor NMDA type subunit 1): enables, IDA PMID:15102920
- Ncam1 (neural cell adhesion molecule 1): enables, IDA PMID:15865439
- Nol3 (nucleolar protein 3): enables, IPI with Ppm1g PMID:16639714
- Ppara (peroxisome proliferator activated receptor alpha): enables, IPI with Dut PMID:8910358
- Ppp1r27 (protein phosphatase 1, regulatory subunit 27): enables, IBA; IEA; ISO
- Ppp3r1 (protein phosphatase 3, regulatory subunit B, alpha): enables, IBA
- Ppp3r2 (protein phosphatase 3, regulatory subunit B, beta): enables, IBA
- Ptk2 (protein tyrosine kinase 2): enables, IDA PMID:22609523
- Reg1a (regenerating family member 1 alpha): enables, IPI with Pdxp PMID:18929742
- Saxo4 (stabilizer of axonemal microtubules 4): enables, ISS; IBA; IEA; ISO
- Sfi1 (SFI1 centrin binding protein): enables, IBA; IEA; ISO
- Sh2d4a (SH2 domain containing 4A): enables, ISS; IEA; ISO
- Sh3gl1 (SH3 domain containing GRB2 like 1, endophilin A2): enables, IPI with Synj1 PMID:9238017
- Sh3rf2 (SH3 domain containing ring finger 2): enables, ISS; IEA; ISO

Genes annotated directly: enables, IEA; ISO (10):
- Sptbn4 (spectrin, beta, non-erythrocytic 4)
- Mast2 (microtubule associated serine/threonine kinase 2)
- Smad3 (SMAD family member 3)
- Ell (elongation factor for RNA polymerase II)
- Nfatc2 (nuclear factor of activated T-cells 2)
- Chchd3 (coiled-coil-helix-coiled-coil-helix domain containing 3)
- Ppp1r11 (protein phosphatase 1, regulatory (inhibitor) subunit 11)
- Dzip3 (DAZ interacting zinc finger protein 3)
- Csrnp2 (cysteine and serine rich nuclear protein 2)
- Cep192 (centrosomal protein 192)

Genes annotated directly: enables, ISO (22):
Mapk3, Cry1, Cd300a, Pvrig, Fcrl6, Cnst, Sytl2, Rcan3, Cry2, Trpc4ap, Ctnnb1, Sbf2, Mapk1, Ptpa, Sh3yl1, Ctnnd1, Nherf1, Syk, Spred1, Smad2, Nherf2, Siglecg

Genes annotated directly: enables, IEA (4):
Ppp1r36, Ppp1r35, Ppp1r18, Tprn

Genes annotated directly: enables, ISS; ISO (5):
Dlg3 Dlg1 Magi2 Tsc2 Wnk1

Further genes annotated to more specific terms (175):
Stat4 Ptprt Csk Mtmr4 Slc9a1 Lilrb4 Pabir1 Ywhae Cfl1 Cd33 Smg7 Stx17 Pard3 Pxn Clec12b Ppp2ca Shoc2 Map3k5 Bad Magi3 Ppp1r3g Pik3r2 Grb2 Pstpip1 Gab2
Smtnl1 Rcan1 Cacng8 Lmna Vcp Ppp1r9b Gna12 Strn4 Ppme1 Arpp19 Ank1 Fmr1 Egfr Ppp1r15a Hsp90aa1 Pawr Cacna1c Mfhas1 Foxo1 Ppp6r3 Cdh5 Ambra1 Mtmr9 Mapt Mvp
Pik3r1 Itga1 Rps6kb1 Cabin1 Stau1 Ppp6r1 Pdlim4 Anapc7 Grin3a Lgals3 Kat2a Jak3 Ppp1cc Traf3 Ppp1r9a Snx3 Ceacam1 Atp2b4 Sphk1 Hsp90b1 Ppp2r2a Akap5 Rack1 Traf2 Vrk3
Tp53 Dab2ip Dynlt4 Mark3 Cdkn1b Ppp1r10 Stat3 Cadm4 Eif2ak3 Shc1 Gtf2f1 Map2k7 Jup Mapk14 Akap6 Bcl2 Ankle2 Anapc4 Kif3a Ap3b1 Smg5 Cd22 Adrb2 Adissp Nek2
Ppp1r3a Phactr4 Sirpa Cdc5l Vcan Fcrl2 Insr Myo16 Ywhaz Anapc5 Tmem225 Mtmr3 Git1 Met Strn Cttnbp2nl Akt1 Iqgap1 Ghr Mapk8 Ptpn1 Ppp3cb Ppp1r3b Ensa Akap11
Drd1 Fbxl2 Ppp6r2 Tbk1 Bod1 Ppp1r3d Nfatc1 Cdh2 Hsf4 Igbp1 Cpd Ikbkb Nptxr Cdh1 Vim Ppp1r3e Csf1r Skap1 Jak1 Klre1 Ppp1r15b Fer Pecam1 Ros1 Rpa2
Hmgcr Irs2 Ppp1r3f Lck Kcnn4 Eif4ebp1 Phactr1 Flt4 Ppp1r3c Stat1 Dlg2 Sod1 Itpr1 Stat6 Ppp1ca Strn3 Kcnq1 Pparg Dlg4 Cacna1b Slc6a3 Gck Styxl1 Cdc27 Kifap3
